Organism: Rattus norvegicus
Source: Gene Ontology annotations
Aspect: biological process
Evidence codes: IBA biological aspect of ancestor; IEA electronic annotation; ISO sequence orthology; ISS sequence or structural similarity

Genes annotated directly (3):
- Mtpap (mitochondrial poly(A) polymerase): involved in, IEA; ISO
- Pnpt1 (polyribonucleotide nucleotidyltransferase 1): involved in, IBA; IEA; ISO
- Supv3l1 (Suv3 like RNA helicase): involved in, ISS; IBA; IEA; ISO

Further genes annotated to more specific terms (7):
Angel1 Angel2 Elac2 Hsd17b10 LOC100911093 Trmt10c Trnt1

GO term: mitochondrial RNA 3'-end processing
Any process involved in forming the mature 3' end of an RNA molecule transcribed from a mitochondrial genome; occurs in the mitochondrion.
Identifier: GO:0000965
Parent terms: is a mitochondrial RNA processing; is a RNA 3'-end processing
Child terms with annotated genes: mitochondrial mRNA 3'-end processing (2); mitochondrial tRNA 3'-end processing (5)
